Set: NCIH1693
Species: Homo sapiens
Database: Harmonizome dataset CCLE Cell Line Gene Expression Profiles
Description: disease: adenocarcinoma; non-small cell lung cancer (lung primary) (Cell Line Ontology, CLO_0008012)
Set type: cell line
Association: gene-cell line associations by differential expression of gene across cell lines
Measurement: gene expression by microarray

High expression (722):
DNAJC28 MCMDC2 LOC100506325 ERCC8 DUSP19 BTBD8 BOLL KRTAP4-3 SETD9 ANKRD7 THAP7-AS1 LRRIQ3 ANO2 PFN4 ATG10 LOC100506713 YAF2 TRIM23 HEMK2 TANGO2 PTRH2 COMT FLJ35816 RAD51C ZCRB1
KBTBD3 SNX14 C11orf71 NUDCD2 TMEM14C C18ORF21 BAG2 TMEM14B HAUS3 ZBED11 ACOT13 ORC3 MRPL40 UFD1 HSF2BP TXNRD2 KANSL1-AS1 SHOC1 ALG10 KGD4 MED7 LOC375196 PRSS50 PLEKHA8P1 THAP7
POPDC1-AS1 FTHL17 CCDC121 SNAP29 HINT1 PSTK UTP18 CNTN5 CCDC18 LINC00467 ATG5 TMEM126A PUS7L AASDH TAF9 CYP2C8 PCBD2 LYRM2 SMIM13 KLHL35 CETN3 CLTC-IT1 ZNF593 TDRP CCDC126
TDRD5 MRPS23 MEIOC RNF212 SPA17 CCDC90B RANBP1 FKBPL BTG4 NSAP11 GCFC2 ZNF383 ZNF641 MTPAP URB1-DT GNB1L DNAI4 ZNF677 ZMYND12 NFU1 METTL22 COX14 LZIC ZNF74 CGRRF1
DPY30 TMEM167A RTL10 PSMA4 PFDN1 MOCS2 HIKESHI CEP135 PPIL1 SIRT5 SRD5A3 PPP1R1C GTF2B C5orf63 GEMIN6 ZCWPW2 SNX24 EEF1E1 LOC100505716 LINC02901 BCAR4 SOX30 PIGP SLC16A8 CHIC2
ZNF567 TRAV12-3 KIAA1328 KLHL7 ENPP4 GTF2E2 ZMYM1 ITGB3BP BOD1 GLMN TMEM223 DPY19L4 TMEM106C TPGS2 ATL3 GMFB CNIH4 SENP1 MED11 MRPL33 EPHX4 ZBED8 STX19 TRMT2A MRPS15
TSLIG1 CCNQ DYNLL2 TCAM1P SRP72 MRPL32 SUN3 TMEM220 EEF1AKMT2 KCNS1 RPF2 C15orf40 C11orf65 CECR7 NUDT13 FIP1L1 VMP1 TOMM5 TIPIN SYT16 FTCDNL1 LOC100505978 HMMR UBL4A TIMM10
MIR3936HG EME1 POP5 TEX14 FAM217B PKD1L2 C1QTNF4 C22orf39 CST6 C1orf50 GPR137C KIF5B OGFRL1 CMC4 TMED5 CWC15 GDPD1 GPATCH2L TMEM126B FPGT CDC45 TLCD5 TIMM8B GIN1 LOC100507283
ALG10B ATG101 DR1 SYCE2 LOC257396 POLG2 SF3B6 LOC100505932 GTPBP8 PRELID2 DBIL5P TNP2 POLE4 CDCA2 STARD3NL PAK1IP1 MC5R NAA10 NIF3L1 KLHL22 TMPRSS11E GPATCH11 DPH3P1 SUMO3 BBS4
GXYLT1 MSL1 ZZZ3 HDGFL3 C1orf105 PBK CASC3 MED15 SMUG1 PDE6A CDK15 HHAT NOL7 SPDYA VPS29 VXN COPS9 NME1 PSMD3 TMEM165 COA4 RPAP3 QTMAN LNPEP TSLIG2
TRNAU1AP REXO2 GMNN PRIM1 TRIM37 C8orf34 ABCA11P PWWP3B MS4A15 ROMO1 CCDC186 TPRKB CENPQ IRAG1-AS1 RWDD3 COX8C PTPMT1 CENPS CWF19L2 LOC100506827 STX8 TMEM267 GET1 CENPW GOPC
USP6 SENP5 DYNLT1 NUP37 MRPL27 SUPT4H1 NDUFB3 DPEP3 ZNF781 CSNK1G3 MMADHC CCNC TRIP4 ZFAND2A TUBD1 ZNF542P SS18 KIF18A LOC729970 POC5 NME7 SALL3 MRPL46 CDC25C H2AZ1
DERL2 AKAP5 NUP210L FAM229B ODAPH DCLRE1A BTG3 CCDC148 LOC645321 LOC339803 ALG6 STMN1 SYCP2 SDHAF2 BABAM2 PPWD1 ENTPD4 COXFA4 PI4KA EMC6 IRAK4 XRCC4 UQCC3 OR8G1 HS3ST2
SGO2 TEFM PPAT PRIM2 LOC728613 PRDM5 CTCFL BDNF-AS ANAPC10 HAT1 RBM7 SYTL3 MRPS33 CCDC32 ZNF391 ICMT-DT SLC44A3 TCEANC2 C4orf36 DEMA1 DPY19L2P3 C11ORF48 ITGAE LRRC40 LZTR1
LOC100507507 PAICS CLOCK C8orf58 CMC2 NXPH2 ACOT4 FFAR1 PSMA3 SHANK2-AS3 COPS4 IFTAP VTA1 WWC2-AS2 CYP7B1 TXNDC9 TMEM170A DMRTA1 C17orf58 TTYH1 ARF3 DGCR8 CAHM BTF3 PRICKLE1
UQCC2 ATP5ME LOC100506098 ZBTB37 STAG3 GPN3 LOC100505715 LOC100287896 VRK2 MED18 HSPA13 PIGV AGO3 DOCK8-AS1 TTC1 METTL5 MIPOL1 ZNF404 SF3B5 MRPS17 ANKRD13C-DT ZNF235 ADRA1B TPTE RBP7
TMEM60 MNAT1 NDUFA12 ZNF18 LINC00339 UBE2D4 ZCWPW1 FBXO36 LOC100505797 FAM43B COX7C RLN2 TAX1BP1 RBM11 CENATAC MAP2K4 AAMDC LOC100506922 ACTR3C PPHLN1 PSMD14 SUPT3H IL5 MDH1 IDH1-AS1
KPNA5 LOC157273 GNG5 FDXACB1 RPS14 C1orf53 ATPSCKMT KRABD2 TBX1 C12orf56 SLFN12 VDAC3 TROAP SYCP2L CRIPT PFDN4 GPN1 FAM53A TEX36 TNNT2 EFCAB11 MEA1 CMTM1 EXOC3-AS1 LOC100506016
RPL10 ZNF684 ATP6V1D C6orf52 MED24 ZNF829 CCDC62 CRKL ALKBH2 DKFZP434J0226 COMMD10 LINC00113 DEFB126 ZNF585A MRPL57 UBE2Q2 CCDC85B LOC728485 STK31 LINC01553 EXOC1 RNASEH2C FAM220A DTNA CCNH
MED28 C5orf24 MTCP1 ZNF571 LSM1 ZNF233 LRRC28 TMEM50B TMEM161B DEXI EFCAB7 ZMAT2 PEX13 NDUFS5 BEND6 LOC400655 TDRD10 DHX40 TXNDC17 AASDHPPT ARHGAP42 ORMDL1 LINC00540 DNAH14 TOMM6
CDC40 KRT84 PIGL FBXO22 CHORDC1 DDIAS C5orf34 ELP2 CCDC158 TOMM7 ZBTB40 ZNF271P WDR41 DNTTIP2 LOC100506314 ZNF883 RAD54B LOC100129361 MED31 NAT1 CRYZL1 FNTA TAF7L CFAP300 RSAD1
POFUT3 CT83 ULK2 LARP4 SAYSD1 TCHH ZC3HAV1L GOLGA7 OIP5 ZCCHC9 RNF11 CYP39A1 COMMD1 TTC9C GEMIN2 SVIP CWC27 RILP UCHL3 ZPR1 SMG8 MRPL22 ANKRD31 RRP36 HOATZ
LAGE3 C12orf60 PRDM13 ZFYVE16 TDRD1 FXYD7 LOC100506172 GCM2 LOC100505774 TRMT5 EI24 FBXO16 ARL6IP6 DMAC2L TMEM11 GUSBP5 SRR AVPR1A SFT2D2 DEPDC1B PARK7 NFKBIE GDE1 PSMA7 LMBRD2
MALSU1 RPL5 ADPRS MRPS11 GNPDA2 LOC729164 ZNF483 CKLF UBE2V2 AAGAB CNIH1 MRPL14 POLR2C TAFA4 WDR97 LAYN MYL1 FABP3 EPHX3 LSM11 KRT10-AS1 ODR4 SLF1 NDUFA2 SPCS3
NCAPG CCDC167 DCTN6 ASB8 AURKAIP1 WDFY3-AS2 R3HDML PIGF CDKN3 CFAP418 CEP290 SLC6A2 RAB32 LOC100505784 SRFBP1 SDHAF4 CEP295 ESCO2 ENO1-AS1 ZNF680 UQCRQ ATP23 POLR2G THAP1 ECHDC1
CENPL KLHL27 TNIP2 MCRIP1 KHDC1 ASNSD1 PRMT2 ORMDL3 NUDT17 PRKAG1 TRMT61B RPL10L ZNF347 FLJ32955 HMBS LYPLAL1 FRK DEFA4 RNF181 C7orf25 ZNF283 PHACTR2 ZNF625 ZNF879 ZCCHC17
PTTG3P AGBL2 COA8 MRFAP1 CLDN6 SVBP RPA3 ANKRD49 SARNP DUSP28 TARBP2 CASP4 PRR11 NKAIN3 SMYD2 LEPROT ZSWIM7 BLOC1S4 MIB2 TAF11 AP4S1 ZNF415 ZNF607 SLC30A4 MPP7
COX7A2 PSMD12 ZNF565 TRIM59 CEBPZ MTFR1 ZNRD2 LSM5 DPH6 NOA1 BOLA1 ETAA1 PHACTR4 SELENOK LRRC55 ZBTB35 LYPLA1 SLCO6A1 LOC100130548 CHEK1 USP1 ZNF257 NBEAL1 IMMP1L BEND2
LSM10 TAF1B PPP2CB RFESD LIPT1 LINC01590 MIEN1 SOX14 HAUS1 COL19A1 MESP2 CPNE8 SIRAL1 NADK2 ATG12 BLZF1 RNFT1 VIP FBXO4 COMMD8 ZW10 LINC01023

Low expression (405):
ATP1A1, RAB7A, WNK1, UBE2L3, WDR37, TYW3, PRL, WIZ, TRIM33, GMEB2, PLBD2, ALDH18A1, PHF2, ZC3H18, CRYZ, ZFAT, HNRNPK, HIPK1, LARP4B, LOC100506431, AHCYL1, RBM33, TBR1, GPATCH8, TMEM250,
TAF1, CHPF2, SF3B3, ATXN7L3B, IDI2, EIF1, GNS, HNRNPU, FH, GP9, USP7, EIF4G1, FRAT1, LOC100507513, WIPF2, ATP6AP1, UPK3B, TCTN2, RSBN1, ACLY, CSDE1, ARHGAP15, ABL1, ZAP70, DHX38,
WDR3, UBA1, TMED10, ATP2A2, PEX5, SEPHS1, FBH1, MLLT6, ZFP64, SULT1B1, ANKRD27, LOC100286922, SEC61A1, PHF12, LOC285889, MGRN1, IGHV3-7, CXCL17, CXorf65, ABCF2, PPP1R9B, TMEM164, WNT9B, KMT2C, WDR47,
KANSL1, NUB1, ZC3H4, SRSF6, ECSIT, LEMD3, PABIR2, LOC400794, CREBBP, STATH, CFAP276, NOM1, SEC16A, KDM4B, PPIL2, TSC1, RAVER1, SMC1A, TBC1D13, SMARCE1, FUBP3, MORC2, HSPA5, BCOR, PDIA3,
LARS2, ITFG1, FTO, TMEM131, EIF1AX, POLR3A, GUCA2A, XPOT, HPCAL1, IDH3G, PRPF38B, LOC643355, TMEM248, RUNDC1, TTTY5, UBE3C, RTN4RL2, CC2D2B, TMEM167B, NAP1L1, OPA1, ARHGEF15, PYY, PIP5K1C, ZNF148,
PNPLA2, KDM5C, LINC00851, TOMM20, SNED1, ARHGAP35, CPNE9, CHD4, TMCO5A, TMEM31, GNGT2, ZNF777, PIK3R4, ARMH3, BDKRB1, GRAMD4, TM9SF4, AMPD2, FAM120A, SCAF1, TMEM95, GSX2, TPRXL, CLSTN1, IL18RAP,
YY2, PDHA1, ROPN1, NUP133, ATP10B, AHCTF1, GRN, NOS3, YME1L1, NUCB1, ELK1, LOC286370, SARS1, PRR34, CHERP, MAVS, TBC1D24, CD99L2, SIN3A, HERC3, PCNX1, GDI2, LOC100505515, SCTR, UBE3B,
BCL9, GAPDH, MGC27345, PRRC2B, TRAV8-6, RBM8A, SETD1B, CDK12, CCDC177, SP2, PAXIP1, PITRM1, ZMIZ1, UCN, SERPINB12, TTLL11, NCOA6, HLA-DQB2, TKT, GUCA1C, CC2D1A, CYLD, ZNF319, HERC2, ARL8A,
NUCLEOLIN, BARHL1, TBCD, TBP, GPRIN2, TMEM63C, SLC41A3, GDAP2, AIFM1, DDX20, ZFP36L2, APOH, SERPINF2, CAMK1G, SEC23B, UCP1, DVL3, ZC3H3, RBCK1, ARSL, IPO8, KIAA0930, SPHK2, TASOR2, AUTS2,
BRD4, ARMC2, PEBP1, SEPTIN3, WWP2, ITPRIP, PTBP1, SND1, COPG1, L3MBTL2, MSL2, CAT, LOC100128840, UBR5, RTF1, PCYT1B, DPY19L3, TSC2, RPTOR, TOMM40L, NUCKS1, CNGB3, NCF4, DNAJC13, MEGF9,
ADGRE5, NCCRP1, HAL, PRKCD, XRN1, SEMA6B, PIP4K2A, RAB11FIP3, TEK, MYOC, SCAP, ALOX12, TSPAN18, AKAP4, SLC18A2, GAPT, FOXJ2, ABCF3, OSBPL8, IMPDH1, CLEC2B, HAPSTR1, MIA3, USH1C, SRRM2,
ZNF746, NR1H2, FRAS1, SAFB, PTGFR, GLT1D1, LMF2, MPZ, SMU1, MAP1S, STRIP1, SNX27, SSR4, SERF2, LAT2, GLG1, ACTC1, KCNQ1OT1, MGAT5, LOC100506047, ZSWIM8, LCE2B, CD2, BICRA, DHTKD1,
KIF21B, RBM15B, GATAD2A, ZBED1, ZNF282, NUP214, LURAP1, IFITM10, PRKCSH, EEF2, WDR18, LINC01618, CYB561D1, FOXK1, LOC100505474, LOC339568, TMEM127, UBOX5, FBXW4, LEFTY1, GPR61, ELAVL1, CNP, UPF1, KCNMB1,
EEFSEC, IGSF3, IP6K2, HHATL, RBM17, EEIG1, RNF213, TRAV21, GIGYF2, LMBR1, UBE2A, MED16, ZNF275, PPARA, MS4A8, ATR, PFKFB3, ADCY5, GTF3C1, SERPINB9, FAM194C, HUWE1, NCAPG2, CTCF, GPSM1,
PRRC2C, GAA, G6PC3, UBE2Q1, LAS1L, PRELP, PPM1F, RGR, MED12, ADAM23, AFAP1L2, SEZ6, PA2G4, KDELR1, ERP44, BRPF1, NPHP4, FSCN3, GPI, CCDC22, NELFB, PGK1, CEPT1, YWHAG, SLC13A4,
LHX9, NPHS2, SLC8A2, EIF2S3, INSIG1, SLC25A48, SCN3B, CIAO3, RPAP1, CUL1, API5, CATSPERB, CPD, TEF, AACS, WT1-AS, LRAT, PPP2R1A, KCNK9, TAOK2, ATP5F1D, MARK4, LINC01963, TMEM87B, ZNF764,
LOC283731, PITPNM2, GDF3, HIPK2, COPA
